GO term: transcription-coupled nucleotide-excision repair
Species: Candidozyma auris
Database: Gene Ontology annotations
Description: The nucleotide-excision repair process that carries out preferential repair of DNA lesions on the actively transcribed strand of the DNA duplex. In addition, the transcription-coupled nucleotide-excision repair pathway is required for the recognition and repair of a small subset of lesions that are not recognized by the global genome nucleotide excision repair pathway.
Identifier: GO:0006283
Synonyms: TC-NER; transcription-coupled NER; transcription-coupled repair
Parent terms: is a nucleotide-excision repair
Aspect: biological process
Evidence codes: IEA electronic annotation

Genes annotated directly (2):
- B9J08_005058: acts upstream of or within, IEA
- B9J08_002752: acts upstream of or within, IEA
